# DCST1-AS1

Organism: Homo sapiens
Source: Enrichr library lncHUB lncRNA Co-Expression
Set type: genes whose expression correlates most with the named gene across public RNA-seq samples
Resource: https://amp.pharm.mssm.edu/lnchub/

Genes (100):
CLPSL2, RFC2, METTL25B, PRR19, ZBTB7B, B4GALT3, DAP3, FIRRM, DCST1, PAQR4, YY1AP1, ADAM15, POLR3K, EFNA4, CKS1B, TMEM187, PPP4C, DPM3, ATRIP, GLRX2, NIT1, PSMB4, LRRC45, SLC50A1, MTX1,
RAB25, RUSC1, SLC25A10, C1orf56, CENPX, RNPEP, MRPL58, PRCC, SCAMP3, LAMTOR2, COMMD4, ZDHHC12, TSTD1, PFDN2, PMF1, RABIF, MRPS34, ACBD6, LAGE3, PMVK, CLN3, NMRAL1, NAXE, SCYL3, NDUFS2,
CHAF1B, PYGO2, MRPL9, KDF1, C1orf35, UQCC4, METTL18, FAM110A, NR2C2AP, MRPL24, PSMG3, FLAD1, FKBPL, TNK1, DEDD, PKMYT1, BOLA1, ISG20L2, PAGR1, PSMD4, ZFYVE19, DCST2, PEX11B, TARS2, TUBG1,
HYLS1, LTAP1, COP1, C19orf73, POC1A, JMJD4, EEF2KMT, GPHRB, SAC3D1, ARV1, GGCT, PSMC3IP, GPHRA, ENSA, KRTCAP2, FH, ZMYND19, OAZ3, JTB, CFAP92, DYNC2I2, TSEN54, UBE2T, HAX1, MRPL55
